Transcription factor: POU5F1 (POU class 5 homeobox 1)
Species: Homo sapiens
Database: ChEA3 tissue library, prostate
Content: genes co-expressed with the factor in samples of this tissue

Co-expressed genes (300):
MRPS17P1, AC016712.1, MEFV, CD3G, TMEM213, SLC24A4, EFCAB5, IL12RB1, ZNF835, CSF2RA, SPMIP5, BEND2, UPB1, CHST6, RP11-15G8.1, TNIP3, SCRG1, CCL28, PKD1L2, OR7D2, HCAR1, SCN11A, ATCAY, KCNA7, ASB18,
LAX1, IZUMO1, KIF6, TCF23, LRRC74B, TMEM266, ARHGAP42P4, NR5A2, CNGB1, TIPE3, MOBP, FBXO48, SAG, SLC52A1, PDE4C, C12orf60, TRIM73, C5AR2, USHBP1, BCL2L14, LIN28A, ITPRIPL1, RP11-2I17.1, NMNAT1, CTCFL,
NME6, RGMA, RASGRP4, C1orf167, ACSBG1, CYP27C1, BCAS4, SLC26A8, ALG14, RPH3A, SFXN5, DRAXIN, CLEC4E, CASP10, RP11-44F14.1, GPR83, GPR157, MAP3K15, CRX, CACNG8, FAM178B, KCNG4, NOS1, RPL21P135, SLC7A14,
CA5A, CCDC158, IHO1, GSDMA, P2RX7, BNIP3P28, RP5-994D16.11, YWHAQP5, AKNAD1, RPS6P20, NANOG, MORN3, CFAP97D1, LRRC2, PRSS40A, MYO15A, ERN2, PCDHB1, C3orf62, TRMT9B, AP3B2, SLC1A6, TMEM78, RIPPLY3, FBXW12,
CNR2, PLA2G4C, SCARF1, RP1-34L19.1, ZBTB8A, SCN3B, AC008914.1, ZNF101, CTC-543D15.1, FOXL2NB, RP11-570L14.1, ZNF843, GPR132, FAM106A, ZNF713, ZNF554, ADGRD2, NUGGC, ZBP1, AICDA, TMPRSS11B, QPRT, IDO2, AGBL4, ZBTB8B,
ARHGEF10L, ZC3H12D, STPG1, CHRM5, NIBAN3, IZUMO2, HINFP, FFAR2, OPRD1, AC010287.1, AC019109.1, INPP5B, RP11-386I23.1, SPIRE2, GIPR, CORIN, CACNA1A, DUSP28, SLIRP-OT1, LRRC10, CFAP74, NCMAP, TTC16, C2orf81, HECW2,
ABCB5, CD209, CD28, NIM1K, GRM4, RHD, RASGRP3, PLCXD1, TSLIG3C, IL10, TRMT10B, ZNF556, EIF5AP2, ZNF611, ZNF563, DYDC1, CPT1C, ZFP42, CYP20A1, SEC14L5, ATP6AP1L, AARD, GRM6, ZNF8, C8orf44,
AC006509.7, ST8SIA5, TRAPPC2, SANBR, CFAP221, HUNK, LLNLF-187D8.1, PPIL6, IKZF3, DZANK1, MAS1, TMEM234, LRRD1, UNC13C, TM2D1, TRIM72, CHRNB4, ZNF225, MPP4, AC004076.7, GPN2, ACKR2, SLC9B1, ADAM29, GLB1L,
TAF8, GEMIN6, OPA3, ZNF321P, FLT3LG, KCNAB3, SLC36A2, KBTBD12, CTB-167G5.6, CTD-2521M24.4, DDX50P1, KIR3DX1, CELA2A, AP4S1, HRH4, RP1-317E23.6, DOCK8-AS1, RP11-473P24.2, GPR37L1, RP11-460G11.2, TLCD2, RP11-586D19.1, RP5-859M6.1, TCEANC, SLC4A8,
KLHL6, P2RX5-TAX1BP3, BCL2L15, TTC34, CRB1, RP11-111M22.2, NPAP1P2, CHRNA7, WDR31, NDST3, GABPB2, CIMIP5, CCR4, TCEANC2, MKNK1, PRDM16, CFAP92, PINLYP, FADS6, IARS2P1, LDHC, DNAAF1, LYL1, RP11-286N22.8, SLC22A11,
SHE, KAZN, RP5-1000K24.2, TNFSF14, ZNF660, HYKK, RGSL1, TBXA2R, ELMOD3, PGBD4, AJAP1, RAD51D, CROCCP3, HRG, GAPDHP72, EFCAB6, L1TD1, ISLR2, UBOX5, FBXO44, GJD4, E2F3P2, OLA1P2, MYOM3, DENND2C,
TMEM105, UBXN11, SIAH3, NPFFR1, MORN1, ZNF430, RP5-1115A15.2, SLC30A2, CELA2B, PRSS27, CYP4A11, RFTN2, C2orf92, UNGP1, ZNF850, RP11-229P13.2, SLC25A34, ABHD1, AC010886.2, ZNF99, RP11-503N18.5, GSTT4, CTRC, RILPL1, SLC28A2
